Organism: Homo sapiens
Source: Human Reference Atlas ASCT+B tables
Organ: allen brain
References: Siletti, Kimberly et al. 2022. "Transcriptomic diversity of cell types across the adult human brain." bioRxiv. https://doi.org/10.1101/2022.10.12.511898; https://doi.org/10.1101/2022.10.12.511898

Gene markers (3):
- ETV1 (ETS variant transcription factor 1)
- RP11-649A16.1
- RP11-81F8.1

Cell type: URL_311, allen brain
Located in: gray matter of hindbrain
